Organism: Candida dubliniensis CD36
Source: Gene Ontology annotations
Aspect: molecular function
Evidence codes: ISM sequence model

Genes annotated directly (6):
- tD(GUC)1: enables, ISM PMID:9023104
- tD(GUC)2: enables, ISM PMID:9023104
- tD(GUC)3: enables, ISM PMID:9023104
- tD(GUC)4: enables, ISM PMID:9023104
- tD(GUC)5: enables, ISM PMID:9023104
- tD(GUC)6: enables, ISM PMID:9023104

GO term: GAC codon-amino acid adaptor activity
A triplet codon-amino acid adaptor activity that recognizes a GAC codon.
Identifier: GO:0033458
Parent terms: is a triplet codon-amino acid adaptor activity
